Set: PLCD1
Species: Homo sapiens
Database: Enrichr library BioPlex 2017
Set type: proteins that physically interact with the named protein or belong to its complex
Resource: http://bioplex.hms.harvard.edu/

Genes (10):
FBXL4, GDF5, GPBP1, IL31RA, KIF3A, PYHIN1, RAB11B, RBM24, SMARCD1, TEX35
